GO term: oxidoreductase activity, acting on the aldehyde or oxo group of donors, NAD or NADP as acceptor
Species: Homo sapiens
Database: Gene Ontology annotations
Description: Catalysis of an oxidation-reduction (redox) reaction in which an aldehyde or ketone (oxo) group acts as a hydrogen or electron donor and reduces NAD or NADP.
Identifier: GO:0016620
Parent terms: is a oxidoreductase activity, acting on the aldehyde or oxo group of donors
Child terms with annotated genes: 3-chloroallyl aldehyde dehydrogenase activity (5); aldehyde dehydrogenase [NAD(P)+] activity (25); glutamate-5-semialdehyde dehydrogenase (NADP+) activity (1); methylmalonate-semialdehyde dehydrogenase (acylating, NAD+) activity (1); succinate-semialdehyde dehydrogenase [NAD(P)+] activity (2); delta1-pyrroline-5-carboxylate synthetase (NADP+) activity (1); glyceraldehyde-3-phosphate dehydrogenase (phosphorylating, [NAD(P)+] ) activity (2); alcohol-forming very long-chain fatty acyl-CoA reductase (NADP+) activity (2); alcohol-forming long-chain fatty acyl-CoA reductase (NADP+) activity (2)
Aspect: molecular function
Evidence codes: IEA electronic annotation

Genes annotated directly: enables, IEA (8):
- ALDH3A1 (aldehyde dehydrogenase 3 family member A1)
- GAPDHS (glyceraldehyde-3-phosphate dehydrogenase, spermatogenic)
- ALDH3B2 (aldehyde dehydrogenase 3 family member B2)
- ALDH9A1 (aldehyde dehydrogenase 9 family member A1)
- ALDH18A1 (aldehyde dehydrogenase 18 family member A1)
- ALDH3A2 (aldehyde dehydrogenase 3 family member A2)
- GAPDH (glyceraldehyde-3-phosphate dehydrogenase)
- ALDH3B1 (aldehyde dehydrogenase 3 family member B1)

Further genes annotated to more specific terms (23):
ALDH4A1, ADH5, ALDH5A1, AKR1B1, ALDH1L2, ALDH7A1, ALDH1A2, ALDH1A1, ALDH1B1, ALDH1L1, AKR1B10, AKR1C3, ALDH2, AKR1C4, HSD17B13, FAR2, ALDH8A1, ALDH1A3, ALDH6A1, ADH4, FAR1, RDH11, ALDH16A1
